GO term: laminin-522 trimer
Species: Sus scrofa
Database: Gene Ontology annotations
Description: A laminin complex composed of alpha5, beta2 and gamma2 polypeptide chains.
Identifier: GO:1990339
Synonyms: laminin-522; laminin-522 complex
Parent terms: is a laminin trimer
Aspect: cellular component
Evidence codes: IEA electronic annotation

Genes annotated directly (2):
- LAMA5 (laminin subunit alpha 5): part of, IEA
- LAMC2 (laminin subunit gamma 2): part of, IEA
